Disease: Sporadic Burkitt's lymphoma
Species: Homo sapiens
Database: DisGeNET, all sources
UMLS: C1336077
Class: Neoplastic Process

Score below 0.1, mostly text-mined (20):
- MYC (MYC proto-oncogene, bHLH transcription factor)
- E2F1 (E2F transcription factor 1)
- ID3 (inhibitor of DNA binding 3)
- TCF3 (transcription factor 3)
- BCL6 (BCL6 transcription repressor)
- CDKN2A (cyclin dependent kinase inhibitor 2A)
- NQO1 (NAD(P)H quinone dehydrogenase 1)
- E2F4 (E2F transcription factor 4)
- ITGAL (integrin subunit alpha L)
- ITGB2 (integrin subunit beta 2)
- LAIR1 (leukocyte associated immunoglobulin like receptor 1)
- MDM2 (MDM2 proto-oncogene)
- TP53 (tumor protein p53)
- ARID1A (AT-rich interaction domain 1A)
- IGHV3OR16-7 (immunoglobulin heavy variable 3/OR16-7 (pseudogene))
- IGHV3-69-1 (immunoglobulin heavy variable 3-69-1 (pseudogene))
- LOC390714
- LOC102723407 (immunoglobulin heavy variable 4-38-2-like)
- LOC102724971 (putative V-set and immunoglobulin domain-containing-like protein IGHV4OR15-8)
- LOC105379528
